pyridoxal kinase activity (GO:0008478)
Homo sapiens, miEAA, GO Annotations indirect mature

microRNAs (45):
hsa-miR-1252-5p, hsa-miR-16-5p, hsa-miR-193b-3p, hsa-miR-214-3p, hsa-miR-221-5p, hsa-miR-24-3p, hsa-miR-3187-3p, hsa-miR-3190-3p, hsa-miR-3202, hsa-miR-34a-5p, hsa-miR-34c-5p, hsa-miR-3614-5p, hsa-miR-3619-5p, hsa-miR-3672, hsa-miR-3926, hsa-miR-409-5p, hsa-miR-4291, hsa-miR-4433a-3p, hsa-miR-4435, hsa-miR-4453, hsa-miR-4467, hsa-miR-449a, hsa-miR-449b-5p, hsa-miR-4533, hsa-miR-4538,
hsa-miR-4690-5p, hsa-miR-4701-5p, hsa-miR-4768-3p, hsa-miR-4786-5p, hsa-miR-484, hsa-miR-548au-3p, hsa-miR-548s, hsa-miR-588, hsa-miR-6124, hsa-miR-6500-3p, hsa-miR-651-3p, hsa-miR-6864-3p, hsa-miR-6868-5p, hsa-miR-744-5p, hsa-miR-760, hsa-miR-761, hsa-miR-769-5p, hsa-miR-8073, hsa-miR-922, hsa-miR-92a-3p
